Organism: Danio rerio
Source: ZFIN single-gene phenotypes, by affected structure or process
Aspect: biological process

Genes whose perturbation gives this phenotype (2):
- enpp1 (ectonucleotide pyrophosphatase/phosphodiesterase 1): (process quality) enpp1<hu4581/hu4581> ZDB-PUB-140608-4
- entpd5a (ectonucleoside triphosphate diphosphohydrolase 5a): (disrupted) entpd5a<hu3718/hu3718> ZDB-PUB-121220-19

Phenotype: phosphate ion homeostasis
Any process involved in the maintenance of an internal steady state of phosphate ions within an organism or cell.
Identifier: GO:0055062
Synonyms: Pi homeostasis
Parent terms: is a inorganic ion homeostasis
